Organism: Mus musculus
Source: miEAA, TransmiR Transcription factors precursor

microRNAs (4):
mmu-mir-101c, mmu-mir-206, mmu-mir-22, mmu-mir-301a

microRNA set: Yap1
